Disease: USMANI-RIAZUDDIN SYNDROME, AUTOSOMAL DOMINANT
Species: Rattus norvegicus
Database: Rat Genome Database disease ontology annotations
Description: This disease is a neurodevelopmental disorder characterized by global developmental delay with impaired intellectual development and speech delay, hypotonia, and behavioral abnormalities, most commonly aggressive behavior.
Identifier: DOID:9000636
Synonyms: autosomal dominant Usmani-Riazzudin syndrome; USRISD
Parent terms: is a Neurodevelopmental Disorders; is a Muscle Hypotonia
Evidence codes: ISO sequence orthology

Genes annotated directly (1):
- Ap1g1 (adaptor related protein complex 1 subunit gamma 1): ISO from OMIM; ISO from ClinVar PMID:25741868
